Organism: Homo sapiens
Source: Harmonizome dataset GeneRIF Biological Term Annotations
Set type: biological term
Association: gene-biological term associations from literature-supported statements describing functions of genes
Measurement: association by literature curation

Genes (7):
- ADORA2A (adenosine A2a receptor)
- ADK (adenosine kinase)
- MAPK1 (mitogen-activated protein kinase 1)
- CFTR (CF transmembrane conductance regulator)
- SLC29A1 (solute carrier family 29 member 1 (Augustine blood group))
- ADA (adenosine deaminase)
- SLC29A2 (solute carrier family 29 member 2)

Set: equilibrative
